Organism: Rattus norvegicus
Source: Reactome, Enrichment Map gene sets
Note: members projected from human orthologs

Genes (10):
Ckb, Ckm, Ckmt1, Ckmt2, Gamt, Gatm, Slc6a11, Slc6a12, Slc6a7, Slc6a8

Pathway: Creatine metabolism
Identifier: 10183875
